spindle pole body
Aspergillus nidulans FGSC A4, Gene Ontology annotations

The microtubule organizing center in fungi; functionally homologous to the animal cell centrosome.

Identifier: GO:0005816
Synonyms: SPB
Parent terms: is a microtubule organizing center
Child terms with annotated genes: inner plaque of spindle pole body (3); central plaque of spindle pole body (2); outer plaque of spindle pole body (2); half bridge of spindle pole body (5); meiotic spindle pole body (5); mitotic spindle pole body (28); SIN/MEN two-component GAP complex (1)
Aspect: cellular component
Evidence codes: IBA biological aspect of ancestor; IDA direct assay; IEA electronic annotation; IMP mutant phenotype

Genes annotated directly (24):
- alpA (protein alpA): is active in, IBA | located in, IDA PMID:17237365; IEA
- ANIA_01005 (protein gcpF): located in, IDA PMID:19861490; IEA
- ANIA_02101 (protein migA): is active in, IBA
- ANIA_02176 (protein gcpD): located in, IDA PMID:19861490; IEA
- ANIA_02773 (protein nup37): colocalizes with, IDA PMID:19019988
- ANIA_02965 (protein cdhA): colocalizes with, IDA PMID:22927465
- ANIA_03213 (protein bnfA): colocalizes with, IDA PMID:18390647
- ANIA_04417 (protein ndc1): is active in, IBA | located in, IDA PMID:16987955 | colocalizes with, IDA PMID:19019988
- ANIA_04596 (protein elys): located in, IDA PMID:19019988
- ANIA_05873 (protein gcpB): located in, IDA PMID:19861490; IEA
- ANIA_06323 (protein nudM): is active in, IBA
- ANIA_07206 (Ras family GTPase TEM1): is active in, IBA | located in, IEA
- ANIA_08120 (protein gcpE): located in, IDA PMID:19861490; IEA
- ANIA_08244 (protein snaD): located in, IMP PMID:10821171
- ANIA_08751 (serine/threonine-protein kinase sidB): is active in, IBA | located in, IDA PMID:16624915; IEA
- ANIA_11166 (uncharacterized protein): located in, IDA PMID:12925754
- bimG: located in, IDA PMID:12207691; IEA
- cdcA (phosphoprotein phosphatase CDC14): is active in, IBA | located in, IEA
- kipA (protein kipA): located in, IDA PMID:15563609
- mipA: is active in, IBA | located in, IDA PMID:15930134; IDA PMID:2194669; IMP PMID:2194669; IEA
- nimX (cyclin-dependent serine/threonine-protein kinase nimX): located in, IDA PMID:24599037
- nudC (protein nudC): colocalizes with, IDA PMID:18390647
- nudF (dynein regulator nudF): located in, IDA PMID:15930134 | colocalizes with, IDA PMID:18390647
- plkA (protein plkA): is active in, IBA | located in, IDA PMID:15659171

Genes annotated directly: located in, IEA (7):
AN1361 ANIA_04085 ANIA_04867 ANIA_06288 ANIA_09413 ANIA_09467 spc24

Further genes annotated to more specific terms (21):
ANIA_00281, ANIA_00655, ANIA_01398, ANIA_01545, ANIA_02459, ANIA_02511, ANIA_02686, ANIA_02927, ANIA_03710, ANIA_04563, ANIA_04664, ANIA_05735, ANIA_06914, ANIA_09302, ANIA_10225, bimB, camA, cdc31, hymA, nimA, nudG
